miR-29-3p
Homo sapiens, TargetScan Human 7.2

Method: predicted from conserved seed matches in 3' UTRs; 8mer sites are usually the strongest, then 7mer-m8 and 7mer-A1

Predicted targets whose best site is 3comp (1):
MCMBP

Predicted targets whose best site is 7mer-a1 (149):
ABHD5, AC005726.1, AC025283.2, ACTN2, ADAMTS5, AKAP19, AL626787.1, AMMECR1, ANKRD27, AP1S1, AQP4, ARHGAP36, ATG14, B3GALT1, BCL2L2, BDKRB2, BTBD7, C1orf21, C9orf72, CALCR, CAMKK2, CBX6, CCDC28B, CCDC85A, CCDC88A,
CDK16, CEP85L, CEP97, CFL2, CNOT6, CSGALNACT2, CX3CL1, DCAF12, DDX3Y, DPP4, DYNLT1, E2F7, EIF2S2, EIF3J, ELAVL4, EMP1, EN1, EPC1, F11R, FAXC, FBXL18, FGD4, FKBP4, FMN1, FRMD4A,
FSTL1, GABPB2, GABRB1, GAS7, GOLGA7, GPR85, GRIN2B, GTPBP2, HDGF, HDIP1, HLF, HNRNPF, HOMER1, HOOK3, IL5RA, INA, IQCJ-SCHIP1, ITGA11, ITGA6, JAZF1, KCTD3, KDM4B, KIAA1549L, KMT5A, KNOP1,
LARP4, LMX1A, LNPEP, LRRC58, MAP2K6, MAP6D1, MARK3, MBD5, MED26, MIEF1, MOG, MSL1, MSTN, MTMR9, MXI1, NCMAP, NKIRAS2, NTNG2, P2RX5, PAG1, PAQR3, PDE7A, PEAK1, PHLPP2, PIK3CB,
PIP5KL1, PLEKHA3, PLEKHA8, POPDC1, PRKG1, PRMT6, PTPN4, PTPRD, RALGPS1, REPS2, RERE, RNF122, RRAS2, RSKR, SCHIP1, SDK1, SERPINH1, SH3GLB2, SHROOM4, SLC16A2, SLC24A4, SLC25A44, SLC43A2, SLK, SMURF2,
SNTB2, SPARC, SPNS1, SPRY4, SPSB4, SRSF10, SVIL, SYNGAP1, SYT7, SYT9, TANC1, TNFRSF11A, TNRC6B, TP53INP2, TRIM9, TSPAN9, UBE2H, USP31, WASF2, XPNPEP1, ZC4H2, ZMIZ1, ZNF532, ZNF641

Predicted targets whose best site is 7mer-m8 (769):
ABCE1, ABHD18, ABHD4, ACVR2A, ADA, ADAM12, ADAM19, ADAMTS17, ADAMTS18, ADCYAP1R1, AFF4, AGO1, AGPAT4, AHR, AK1, AKAP13, AKAP2, ALKBH6, AMER1, AMFR, AMOT, ANK1, ANK3, ANKFY1, AP1G1,
AP4E1, AP5S1, ARFGEF2, ARHGAP31, ARHGEF4, ARK2C, ARL4A, ARL5B, ARMC8, ARNT, ARPP19, ARRB1, ARRDC3, ARRDC4, ARVCF, ASIC1, ASXL3, ATP1B1, ATP2B2, ATP2B4, ATP6V1A, ATRN, ATXN1, B3GNT5, BACE1,
BAHD1, BBC3, BBS1, BCL11B, BCL7A, BCL9L, BCORL1, BICD1, BLMH, BLTP3B, BMP1, BRWD3, BSDC1, BSND, BTG2, C11orf87, C1QTNF6, C21orf91, C4orf54, C5orf15, C5orf24, CA3, CACNA1C, CACNG4, CACUL1,
CALU, CAMK1D, CAMK2G, CAMSAP2, CAND1, CAPN7, CASP7, CAVIN1, CBX3, CBX5, CCDC117, CCDC50, CCN4, CCNA2, CCND2, CCNYL1, CDC42SE1, CDC7, CDCA4, CDK6, CELF2, CELF6, CERS1, CHFR, CHIC2,
CHMP6, CHSY1, CILP2, CLCN5, CLEC2L, CLK2, CLPX, CMPK1, CNIH1, CNNM2, CNOT8, CNR1, COL11A1, COL16A1, COL21A1, COL24A1, COL27A1, COL4A2, COL4A4, COL6A6, COL9A1, CPEB3, CPM, CPS1, CPSF7,
CREB5, CRELD1, CRISPLD1, CRYBG1, CSPG4, CTDSPL2, CTNNBIP1, CTNND1, CTPS1, CTSF, CUEDC1, CYB561D1, CYCS, CYTH3, DAAM1, DAAM2, DAB2IP, DCAF7, DCLK3, DCUN1D5, DCX, DDX11, DDX46, DDX6, DEDD,
DENND2C, DENND6A, DHTKD1, DIABLO, DIAPH2, DIO2, DIP2B, DIP2C, DIRAS1, DIXDC1, DLGAP2, DNAJB11, DNAL1, DNM3, DNMT3A, DOLPP1, DOT1L, DPYSL3, DRP2, DSC2, DSG3, DTX4, DUSP2, DUSP22, EDC3,
EED, EEF1AKMT3, EIF2S1, EIF4E3, ELMO2, EMB, EML4, EMP2, EMSY, ENAH, ENPP2, ENPP3, ENSG00000111780, EOMES, EPB41L1, EPB41L4B, EPHB3, EPOR, EPS15, ERBIN, ETV4, EXOC7, EXT1, FAM124A, FAM131B,
FAM13B, FAM168B, FAM184B, FAM3C, FAM53C, FASTK, FBRS, FBXL20, FBXO28, FBXO42, FBXW2, FBXW9, FCHO1, FIGN, FMNL3, FNDC5, FOS, FOSL1, FOXN2, FOXN3, FOXO3, FOXP1, FRAS1, FREM1, FREM2,
FRS2, FTCD, FZD4, FZD5, G3BP1, G6PC1, GAB1, GAB2, GAN, GARRE1, GAS2L3, GATC, GEMIN2, GGA1, GGCT, GID4, GID8, GJD2, GLB1L, GLIS3, GLYCTK, GMEB1, GMFB, GNA13, GNB4,
GNG2, GNS, GOPC, GPAM, GPR50, GPX7, GRAMD1B, GRM4, GRPEL2, GSK3B, GXYLT2, H2AX, H2BC7, HAPLN1, HAPSTR1, HAS2, HDAC4, HECW1, HELZ, HEPACAM, HEY2, HEYL, HIP1, HMGCR, HMGCS1,
HMGN3, HNF4G, HNRNPUL1, HOXC13, HOXD12, HS3ST3B1, HSPA4L, HTR6, HTR7, HYCC2, ID1, IDE, IFFO2, IFNG, IGF2BP1, IL10RB, IL17RD, ILDR2, IMPDH1, ING2, INO80D, INSIG1, INSRR, IRGQ, IRS1,
ISL1, ITGB1, JARID2, JMJD1C, JMY, JOSD1, JPT1, KCNC2, KCNIP2, KCNJ12, KCNK10, KCNRG, KCNV1, KCTD1, KCTD15, KCTD20, KDM2A, KDM5A, KDM5B, KDM5C, KDM6B, KHDC4, KIF3B, KIF5B, KIRREL1,
KLF4, KLHDC10, KLHDC3, KLHL25, KLHL42, KLHL8, KLHL9, KMT5B, KPNA4, KPNB1, L3MBTL4, LAMTOR1, LARP4B, LASP1, LDLRAD3, LDLRAD4, LDLRAP1, LGI3, LGSN, LIF, LIG3, LIMS1, LMLN, LOX, LOXL2,
LOXL4, LPGAT1, LRATD2, LRP6, LRPAP1, LRRC28, LRRC59, LSM14B, LTBR, MACROH2A1, MAFB, MAFG, MANEAL, MAP3K2, MAP4K4, MAPK10, MAPK8, MAPKBP1, MAPRE2, MARCHF7, MAT1A, MAT2A, MATCAP1, MAU2, MAZ,
MBLAC2, MED12L, MED28, MEST, MFAP2, MGA, MGAT4B, MIB1, MIDEAS, MIER3, MIF4GD, MINAR1, MLF1, MLLT11, MLXIP, MMD2, MMP2, MMP24, MOB1A, MORF4L1, MOSPD2, MPZL3, MRE11, MRTO4, MTSS2,
MTX3, MXD1, MYCN, MYL6, MYO16, MYO18A, N4BP2, N4BP2L1, NAA10, NAA40, NANOS1, NANP, NCKAP5L, NCOA3, NCOA4, NCOR2, NDN, NEBL, NECTIN1, NFAT5, NFATC3, NFATC4, NFIB, NFIC, NFIX,
NGRN, NHLRC2, NID1, NIPSNAP3A, NIPSNAP3B, NKAIN1, NKAPD1, NKRF, NLGN3, NLRX1, NOL4L, NOTCH2, NPAS4, NRSN1, NUCKS1, NUFIP2, ONECUT1, ONECUT2, ORAI2, OSBP, OSBPL3, OSBPL6, OSTC, OTUB2, PAIP2,
PALM2, PALM2AKAP2, PAQR6, PARG, PCDH17, PCDH9, PCDHB16, PCYT1B, PDE3A, PDGFB, PDGFRB, PDHX, PDK4, PDP2, PEG10, PER1, PER3, PEX5, PGAP1, PGM3, PHACTR2, PHETA2, PHF21A, PHLDB3, PIAS4,
PIK3CA, PIK3R1, PIK3R3, PITPNA, PITPNM3, PLCG2, PLEKHA1, PLEKHF2, PLP1, PLPPR4, PLPPR5, PLSCR3, PLXNC1, POGLUT2, POLE3, POLR1D, PPARD, PPARGC1A, PPIP5K2, PPM1D, PPM1E, PPP1R13B, PPP1R15B, PPP1R3D, PPP1R9A,
PPP2CA, PPP4R3B, PRELP, PRICKLE2, PRKAB2, PRKRA, PROM1, PROSER1, PRPH2, PRR3, PRRC2C, PRRT4, PSD2, PTBP3, PTHLH, PTPN1, PTPRK, PTRH2, PXMP4, QKI, QTMAN, R3HDM4, RAB12, RAB15, RAB27A,
RAB3C, RAB40C, RAB6B, RAP1A, RAP1GDS1, RARB, RASAL2, RBAK, RBFOX2, RBMS2, RCC2, RCOR1, REST, REV3L, RFESD, RHBDD1, RIC3, RIC8A, RIOK3, RIPOR2, RLIM, RNF138, RNF141, RNF144B, RNF150,
RNF152, RNF169, RNF214, RNF217, RNPEPL1, RPS15A, RPS6KA3, RTL5, RTL6, RUNX1T1, RYBP, SACK1F, SAMD4A, SAP30L, SARM1, SBF2, SCAI, SCN3B, SCN7A, SEMA5B, SENP1, SERINC5, SESN1, SETD5, SETDB2,
SFXN3, SH3BP5L, SH3RF3, SHPRH, SIAH3, SIDT1, SIX5, SKI, SLC16A1, SLC25A15, SLC25A22, SLC25A29, SLC25A45, SLC2A14, SLC2A3, SLC30A10, SLC30A3, SLC36A1, SLC39A13, SLC39A9, SLC3A1, SLC43A1, SLC6A17, SLITRK3, SMARCA2,
SMARCC1, SMARCE1, SMIM12, SMPD3, SMS, SNIP1, SNRK, SNX22, SNX24, SOCS7, SOWAHC, SOX12, SOX6, SPAST, SPATA2L, SPEN, SPRY1, SPTAN1, SPTY2D1, SRGAP2, SS18L1, SSC4D, STAG2, STARD8, STARD9,
STAT3, STC1, STK38L, STRN, STRN3, STT3A, STX16, SUB1, SUN1, SVEP1, SYNCRIP, SYPL2, SYT2, TACC1, TAF11, TAF5, TBC1D7, TBCEL, TBX21, TCF4, TENM3, TET1, TGFB2, TGIF2, THAP8,
THOC1, THPO, TIAF1, TIAM1, TMED9, TMEM127, TMEM132A, TMEM151B, TMEM169, TMEM179B, TMEM229B, TMEM234, TMEM250, TMEM255A, TMEM259, TMEM33, TMEM65, TMEM86A, TMPRSS3, TMTC3, TMUB2, TNFAIP1, TNRC18, TRAF3, TRAF4,
TRAF5, TRAFD1, TRAK2, TRAM2, TRIB2, TRIM24, TRIM63, TRIM66, TRPC6, TSC22D3, TSFM, TSPAN4, TTC14, TTC9, TTYH2, TUBB2A, TUBB2B, TUBD1, U2SURP, UACA, UBE2K, UBFD1, UBIAD1, UBN2, UBTD1,
UBTD2, UBTF, UCK2, UNC13B, UNK, UPK1B, URB1, URM1, USF3, USP15, USP34, USP37, USP42, USP6NL, VAMP7, VANGL1, VAPB, VASH2, VCL, VHL, VIPAS39, VPS13A, VPS13B, VPS25, VPS36,
VPS37C, VTA1, WAC, WASF1, WDFY1, WDFY3, WDR26, WDR37, WDR81, WNT10B, WNT8B, WSCD2, XKR4, XKR6, XKRX, XPO5, XRN1, XXYLT1, YPEL2, YRDC, YWHAE, YY1, ZBTB10, ZBTB20, ZBTB37,
ZBTB40, ZBTB41, ZBTB43, ZBTB46, ZCCHC17, ZER1, ZFP36, ZFP91, ZFX, ZFYVE26, ZIC5, ZKSCAN3, ZKSCAN4, ZMYM3, ZNF24, ZNF362, ZNF366, ZNF518B, ZNF609

Predicted targets whose best site is 8mer (345):
AAR2, ABCB6, ADAMTS10, ADAMTS2, ADAMTS7, ADAMTS9, AGO3, AKAIN1, AKAP5, AKT3, ALS2, AMMECR1L, ANKRD13B, ANKRD13C, ANKRD52, ANTXR2, AP3M1, APC, APLNR, ARF5, ARHGEF10, ARID1B, ARSB, ASAP2, ATAD2B,
ATG9A, ATP1B4, ATP5MC3, BACH2, BAK1, BEAN1, BMF, BRWD1, C1orf226, CACFD1, CACNA1A, CACNA1B, CALM3, CAMK4, CAV2, CCNJ, CCNL2, CCNT2, CCSAP, CCSER2, CD276, CDC42, CDC42BPA, CDKL2, CEMIP,
CEP41, CLDN1, CLMN, COL15A1, COL19A1, COL1A1, COL1A2, COL22A1, COL25A1, COL2A1, COL3A1, COL4A1, COL4A3, COL4A5, COL4A6, COL5A1, COL5A2, COL5A3, COL6A2, COL6A3, COL7A1, COL8A1, COMMD2, CSRNP2, CTC1,
DAB1, DCAF12L1, DCP2, DCUN1D4, DDI2, DDX3X, DENND5B, DGKD, DGKH, DICER1, DLG2, DNAJB14, DNMT3B, DPYSL2, DPYSL5, DTWD2, EFNA5, EHD2, EIF4E2, ELF2, ELN, ELOVL4, EML5, EML6, ENHO,
ENTPD7, ERC1, ERCC6, ERLIN2, ERP44, ETV6, FAM167A, FAM193B, FAM241A, FBN1, FBXW7, FEM1A, FEM1B, FERMT2, FKBP14, FOXJ2, FRAT2, GLIS2, GNG12, GPATCH2, GPCPD1, GPR37, GRAP2, GRIP1, GSTA4,
HAPLN3, HAS3, HBEGF, HBP1, HIF3A, HMCN1, HRK, ICOS, IFFO1, IFI30, IFT70B, IGF1, IGSF1, IL1RAP, IREB2, ISG20L2, ISLR2, KATNBL1, KBTBD8, KCNC3, KCNJ6, KCTD5, KIAA1549, KIF26A, KIF26B,
KIF5A, KLF12, KLHL28, KMT5C, KPNA1, LAMA2, LAMC1, LEP, LIN7A, LPL, LSM11, LYSMD1, MAPRE1, MARCHF1, MATCAP2, MBTD1, MCL1, MEGF6, METAP2, MEX3B, MFAP3, MIGA2, MLIP, MMP16, MOB1B,
MTMR4, MYBL2, NAPB, NARF, NASP, NATD1, NAV1, NAV2, NAV3, NCKAP5, NDST1, NEGR1, NEXMIF, NFIA, NIT2, NPAS3, NPM3, NRAS, NREP, NSD1, NUDT11, NUP160, OTUD4, OTULIN, OXTR,
P3H1, PALM, PAN2, PAPOLG, PCDHA1, PCDHA10, PCDHA11, PCDHA12, PCDHA13, PCDHA2, PCDHA3, PCDHA4, PCDHA5, PCDHA6, PCDHA7, PCDHA8, PCDHA9, PCDHAC1, PCDHAC2, PCGF3, PCSK5, PDGFC, PDIK1L, PGAP2, PHC1,
PI15, PITPNM2, PLAG1, PLGLB1, PLGLB2, PLXDC2, PLXNA1, PMP22, PPIC, PRPF40A, PRR14L, PTEN, PTP4A1, PURA, PXDN, PXYLP1, RAB30, RAET1L, RAPGEFL1, REL, RFLNB, RFX7, RHOBTB1, RIC1, RIT1,
RLF, RMND5A, RNF19A, RNF39, ROBO1, RORA, RTKN2, SAMTOR, SCAMP5, SCML2, SCYL2, SERBP1, SESTD1, SETDB1, SFTA3, SGCB, SGK1, SGMS2, SH3GLB1, SH3PXD2A, SH3PXD2B, SHISAL1, SHROOM2, SIDT2, SIKE1,
SIRT1, SLC10A7, SLC16A10, SLC16A14, SLC16A7, SLC22A7, SLC31A1, SLC5A8, SLC6A14, SLC7A6, SLCO5A1, SMIM17, SMTNL2, SP1, STK35, STMN2, STMP1, STRN4, STX17, TADA2B, TDG, TET2, TET3, TFAP2C, TFEB,
TFEC, THRA, TIGD5, TIMCC, TIMM8B, TLCD3B, TLCD5, TLL1, TMEM178B, TMEM183A, TMEM236, TMEM44, TMOD3, TNFAIP3, TNFRSF1A, TP53INP1, TPK1, TPM1, TSPAN14, UBE2E3, UBXN7, USP2, VASH1, VCPKMT, VEGFA,
WBP1L, XKR7, XPO4, YBX3, ZBTB21, ZBTB34, ZBTB47, ZBTB5, ZBTB8B, ZDHHC21, ZDHHC5, ZFP36L1, ZHX3, ZMYM2, ZNF282, ZNF469, ZNF512B, ZNF704, ZNF852, ZSCAN25
